Disease: Congenital Hyperinsulinism
Species: Homo sapiens
Database: DisGeNET, curated associations
UMLS: C3888018
Class: Disease or Syndrome

Associated genes (4):
- KCNJ11 (potassium inwardly rectifying channel subfamily J member 11): score 0.70; CTD, GENOMICS_ENGLAND; 2 papers
- GCK (glucokinase): score 0.50; CTD; 1 papers
- ABCC8 (ATP binding cassette subfamily C member 8): score 0.50; CTD; 2 papers
- FOXA2 (forkhead box A2): score 0.34; GENOMICS_ENGLAND; 1 papers
